microRNA set: regulation of DNA stability (GO:0097752)
Species: Homo sapiens
Database: miEAA, GO Annotations indirect mature

microRNAs (102):
hsa-miR-106a-5p hsa-miR-106b-5p hsa-miR-1227-5p hsa-miR-124-3p hsa-miR-1277-5p hsa-miR-128-1-5p hsa-miR-128-2-5p hsa-miR-128-3p hsa-miR-1295a hsa-miR-1296-3p hsa-miR-137-3p hsa-miR-140-3p hsa-miR-145-5p hsa-miR-150-5p hsa-miR-155-5p hsa-miR-15a-3p hsa-miR-17-5p hsa-miR-181b-5p hsa-miR-1825 hsa-miR-186-3p hsa-miR-1908-5p hsa-miR-190a-3p hsa-miR-194-3p hsa-miR-199a-5p hsa-miR-199b-5p
hsa-miR-20a-5p hsa-miR-20b-5p hsa-miR-216a-3p hsa-miR-25-3p hsa-miR-27a-3p hsa-miR-27b-3p hsa-miR-299-3p hsa-miR-302a-3p hsa-miR-302b-3p hsa-miR-302c-3p hsa-miR-302d-3p hsa-miR-302e hsa-miR-3151-5p hsa-miR-3159 hsa-miR-32-5p hsa-miR-363-3p hsa-miR-367-3p hsa-miR-3681-3p hsa-miR-3714 hsa-miR-372-3p hsa-miR-373-3p hsa-miR-3910 hsa-miR-3913-3p hsa-miR-3919 hsa-miR-4277
hsa-miR-4436a hsa-miR-4446-5p hsa-miR-4491 hsa-miR-4657 hsa-miR-4700-3p hsa-miR-4712-5p hsa-miR-4717-5p hsa-miR-4731-5p hsa-miR-4755-5p hsa-miR-4756-3p hsa-miR-484 hsa-miR-489-3p hsa-miR-5000-3p hsa-miR-5006-3p hsa-miR-500a-3p hsa-miR-5011-5p hsa-miR-502-3p hsa-miR-506-3p hsa-miR-5089-5p hsa-miR-512-3p hsa-miR-5195-3p hsa-miR-519d-3p hsa-miR-520a-3p hsa-miR-520b-3p hsa-miR-520c-3p
hsa-miR-520d-3p hsa-miR-520e-3p hsa-miR-520g-3p hsa-miR-520h hsa-miR-526b-3p hsa-miR-548p hsa-miR-551b-5p hsa-miR-5582-5p hsa-miR-5584-3p hsa-miR-5586-5p hsa-miR-5589-5p hsa-miR-5704 hsa-miR-6083 hsa-miR-619-5p hsa-miR-642a-5p hsa-miR-6504-3p hsa-miR-6506-5p hsa-miR-663a hsa-miR-6762-5p hsa-miR-6787-5p hsa-miR-6845-5p hsa-miR-7-5p hsa-miR-7151-3p hsa-miR-770-5p hsa-miR-92a-3p
hsa-miR-92b-3p hsa-miR-93-5p
